# Hypoplasia of the odontoid process

Organism: Homo sapiens
Source: DisGeNET, all sources
Class: Finding

Score 0.1 to 0.3 (23):
ARSB, BGN, COL2A1, COMP, FGD1, FLNB, FN1, GALNS, GLB1, GUSB, IDUA, LFNG, NFIX, DDR2, TRAPPC2, LONP1, EIF2AK3, COG4, DYM, TRPV4, GNPTAB, DYNC2H1, RAB33B

UMLS: C1846439
